Organism: Homo sapiens
Source: GTRD 20.06 (part 6 of 6)
Method: at least one ChIP-seq meta-cluster of the factor in the promoter, -1000 to +100 bp from the transcription start site

Bound genes, continued:
ENSG00000224442, ANO8, GHET1, RNU6-105P, EMG1-1, CENPA, TARID, FBXO5, ENSG00000196096, HOXB-AS3, CEP55, AC091179.1, BBS1, ATXN1, SACK1D, TSHZ1, ENSG00000270775, FAM221A, CDKN1B, CYC1, LOC100420205, ZNF570, ENSG00000259265, IFT46, RN7SL862P,
DICER1, CASD1, AC083799.1, RN7SL105P, MILIP, RPLP2, ENSG00000254363, ENSG00000237249, PSMA3, NR1D1, CORO1B, GALNT16, PGAP1, NHEJ1, WIPI1, SNRPF, OSER1, ARFIP1, ENSG00000266256, ATP8B4-AS1, SPINK6, MIR4790, ZNF443, AP003068.1, MIR3688-1,
TLN1, IRAG1, UBXN11, ZFTRAF1, OGDH, ENSG00000270336, TRMT112, ADAMTS9, AC010335.1, PARP6, EEF1D, CYP4F12, QTRT2, AC133552.5, AC080013.5, ENSG00000115239, SPIRE2, KLHL41, LINC02844, NAA80, ENSG00000252192, GMFB, RAI14, BMI1, ENSG00000259215,
PDE7B-AS1, LARP4, PCYOX1L, PUS10, SDK2, FOXG1, IFT122, PI4KA, EBNA1BP2, MIR8087, ENSG00000258570, CDKL1, ENSG00000217776, ENSG00000268560, SNORD72, HCCS, MAGI2-AS3, ZNF543, RNY1, ENSG00000264538, AIG1, FZD7, AC087623.1, MT-ND4L, PDIA2,
TJP2, LPAR6, ANP32A, UFD1, MIR4681, ZIC4, AKR1C2, DIDO1, TLE4, CDC37L1, PDYN-AS1, DPH3, EWSAT1, PSMC2, ENSG00000257252, YIPF4, SMAD3, FBXO44, GNS, ZHX2, KCTD21-AS1, USP39, USP27X, ENSG00000233528, ATXN7L1,
SYTL2, SRSF10, PRO1804, SPAG16, LINC01116, BCL9L, BAHD1, ENSG00000233868, AC015726.2, HNRNPUL2-BSCL2, ENSG00000227014, DMRT2, VDAC2, HMGCL, GAB1, ENSG00000233541, PALS1, ENSG00000251535, UBQLN1, SRRM4, CLASP2, CNTNAP4, FRMD6-AS1, FBXL17, ZNF790-AS1,
ENSG00000213025, RPS6KA5, BUB3, VTRNA1-1, TXNDC2, TCAM1P, FMR1, ARIH2, XPO4, MRPS15, CIB2, TESK1, ENSG00000234017, TEAD1, OIP5-AS1, AP001160.3, SLC30A1, POLR3D, TDP1, SIK3, ZNF460-AS1, TANGO6, AC108488.2, LRCH3, NSD1,
MAK, ENSG00000278026, PFDN2, KLHDC10, HDAC4, TECR, YARS2, ENSG00000259854, ZNF507, AL139286.2, EZR-AS1, ADGRG1, CIDECP1, IRF2BPL, OPTN, ADGRG6, FRY, MIR7973-2, LOC105370460, ATG10, CNOT4, TAGLN, KIAA0586, ENSG00000232756, REXO2,
MAD1L1, SSBL6P, ENSG00000235964, AC105275.1, MRE11, SNRPE, ENSG00000226580, YIPF3, CRIP2, CPSF1, WDR49, TERF2, ENSG00000186448, CIRSR, LRRC27, COG1, TMEM14EP, HIGD2B, CIMIP5, LACTB, LINC01192, ZNF827, RPL7P25, AC098859.2, LOC124904154,
H2BC15, ENSG00000270711, CFAP20, GOLGA7B, TSPAN10, LOC107985532, PLTP, ACBD4, ABRACL, RNU6-314P, PPP2R3C, FAM131A, HMG20B, NKTR, NCBP2L, ZNF500, FUNDC2, SLC67A1-AS, Z97205.1, NME1, LSM6, RMDN2, ZNRF3-AS1, ENSG00000236591, APLP1,
PCP4, LOC112268136, MIR3135A, RNVU1-4, CCPG1, LIN7B, LTN1, TBX19, TARS3, SATB2, LOC124904048, KIAA0319, THUMPD3-AS1, CDC37L1-DT, PPP1R7, SEMA7A, RAMACL, ZDHHC17, UNC13A, ETS1, AC137579.2, TLK2, USP30, SLC35A1, MT-TK,
GLT8D2, ATG3, INGX, RN7SL208P, ABCB1, LINC01910, GSE1-AS1, SMIM30, PHRF1, CRACDL, RN7SL160P, GPSM2, CDC42EP5, GORAB-AS1, ANKRA2, CPQ, ACAD10, STEAP4, C7, LIMCH1, GLB1L, ARFIP2, EPB41L1, CYP3A5, TPR,
LINC03146, RNU6-73P, ENSG00000227702, SPIN4, ACOT11, SAMD13, MAX-AS1, CDC14B, GORASP2, PRR13, AC084082.1, ENSG00000228432, AHDC1, ECH1, EPPIN-WFDC6, NCAPG, ADPGK, LRP1, GNRHR2, ANAPC15, SRPK1, LAMTOR3, ENSG00000273961, MT-TA, UMODL1,
IREB2, KDM8, EFTUD2, DUS2, DKK2, ASAP3, ENSG00000246323, FBP2P1, MGST1, CLSTN3, RAPGEF3, PARD6G-AS1, SQLE, ENSG00000267676, OTOP2, NRXN2, LRMDA, KDM4E, LINC02218, SELENBP1, GTF2H4, RPL27, RAB20, LNPEP, AF186192.3,
BMPR1A, AC019209.1, EXOC6, CHST11, UTS2B, HOXD3, RBMS1, LOC105373496, TMEM265, BNIP2, RNU6-648P, IL11RA, CKMT2, MYBBP1A, PCDHB2, LSR, MTLN, CALCOCO2, TAOK1, SLC14A2, DCAF10, CCDC8, STK38L, TIMCC, GLOD4,
ENSG00000256351, TDRKH, NCAPG2, CLDN1, AC011816.2, PRDX4, hsa-mir-423, AP002893.1, YAE1, NCSTN, KIRREL3, EMC7, FAM53A, ACTRT3, TOB1-AS1, ENSG00000243766, NAPA, ENSG00000244560, CSE1L, DIP2C-AS2, SPACA5, TOMM40, AC091979.2, RPS9, ZSCAN2,
ELFN2, PALMD, GLRX3, AC073389.1, SLC38A2-AS1, COLGALT1, TUBB, DIAPH1-AS1, ATP5MC3, CCDC162P, LYST, RNU6-26P, MSLN, AC139530.3, MTND5P25, ENSG00000233511, CEP290, E2F3-IT1, SYT5, EIF4A1, PHGR1, FTL, ENSG00000231170, SNORD55, RPL26L1,
RSAD1, PAK4, KCNN2, RPL18, HSPB7, PADI4, TRA2A, CSRNP1, PAQR4, MOB4, BIRC6, CUEDC2, C6orf120, SAV1, PCM1, AL442163.1, PTER, BDP1, TMPRSS11F, NAPB, ENSG00000256378, PLA2G7, AL390294.1, OLFML2A, C9,
POLA1, LRIG3, AQP4, XNDC1N, PRDX5, ENSG00000251003, ZCCHC24, HOXC13, RN7SL643P, GORASP1, ARFGAP1, COL7A1, BOC, ACSS2, DGKQ, SLC24A1, MT-TL1, CD72, ENSG00000241383, OR51C4P, ENSG00000260742, ALG12, CHMP1A, MGC16275, ENSG00000254182,
DKKL1, CCR3, COG5, ENSG00000249116, CTPS1, ZBTB5, MAML2, CRYBG3, SRI, AC068389.2, USP51, OFD1, UBR4, EIF3B, ENSG00000279884, DUSP19, LINC00240, ENSG00000272865, GDF5, TMEM198B, BCAN, ENSG00000179362, WDR33, MS4A6E, ENSG00000250341,
ENSG00000227036, MMUT, CTTNBP2NL, SLC2A1, RPUSD4, AKT3, SLC35D4, AC044849.1, POU2AF1, DHFR, PDE5A, APOH, RASL10A, ENSG00000258457, PTK2, GK, ALKBH2, PLXNA4, NDC80, POC1A, HBEGF, MEGF11, SLC4A11, AL591767.1, LINC01435,
SUCLA2, PRR15, MRPL38, PSMC1, MRPL20-AS1, BRD2, NDUFS1, HTR7P1, FADD, ATR, FBXO7, SMAD1, ENSG00000262560, RNU5F-8P, EIF1B, CD8A, ENSG00000260156, PJA2, C4BPB, ENSG00000248231, LOC105374171, ENSG00000277502, FCRL4P1, ENSG00000213126, EIF4A3,
SGF29, AC011473.2, FGL1, TMEM229B, AC016738.1, SERINC1, CCDC62, ENSG00000248740, ENSG00000251161, VWA5A, ENSG00000237001, CHIC2, AC010536.3, UTP14A, LGI4, GNL2, MBD2, SSBP2, TBCA, AC062015.1, LINC02487, AC073912.2, DBN1, EML2, ENSG00000259712,
ARMCX5, ATP5F1C, UAP1L1, DMAP1, LINC01234, RNA5SP248, WFDC3, SNORA21, AC015819.2, FAM120B, ZNF25, MTHFD1L, RFT1, RASD1, TRAP1, NADK, NOD2, ATXN7L3, ENSG00000244627, ENSG00000234680, SS18, ENSG00000228323, SNED1, AC003009.1, ZNF740,
EXPH5, RASD2, LRRC1, OTX2, ENSG00000229152, ENSG00000225511, BMP5, LARS2, ATAD5, KIF13B, NEDD9, BRI3, PBXIP1, ENSG00000259088, KLF6, KBTBD6-DT, ABHD12, ERFE, WFS1, CLTC, DNAJC5B, ZNF664, HDAC3, GXYLT2, LOC102723834,
AP3B1, ENSG00000255299, DNM2, MIR219A2HG, GPX5, PAIP2, ENSG00000230690, Z93930.3, PCYT2, GMEB1, ANKRD13A, PREB, RPL28, ENSG00000237719, ANAPC2, CEP85, AC000035.1, LELP1, ENSG00000272273, CA8, G3BP2, IFT20, GUSBP11, MID1, ENSG00000229167,
ENSG00000270842, OR7E94P, COX11, FHL2, OTX1, TAB2, PIK3R3, ADORA3, STX19, NOC3L, FBXL19, ZBED3-AS1, GTSF1, ENSG00000230024, H3-3B, PROSER2, SAFB2, FOXN3-AS1, PRMT1, NRP1, FAM76AP1, MIR548AH, CDKN2AIP, SUV39H1, SLC1A2-AS2,
KLHL27, MICALL2, ANKRD12, SREK1, AC003986.3, SNX13, VPS33B, BOD1, AL590723.1, CCL27, BBX, FASTK, AC096920.1, GFOD2, PPP5D1P, HECW2-AS1, RRS1-DT, VPS45, RN7SL371P, ALOX12P2, ENSG00000259788, MOCS2-DT, CBX6, WARS2-AS1, ENSG00000258404,
SMAD7, RBM15, ZSCAN25, AL138760.1, FERMT2, LRIG1, KCNV1, SSH1, ENSG00000238042, CCDC174, NAA50, ENSG00000256943, GPANK1, FAS, BCL2A1, GAS1, LIF, ANGEL2, ADH5, BLOC1S2, AP1B1, CLN8, TPP2, GATC, IGFL2,
ZNF524, KLHL12, RBM8A, CTSG, CCR5, ENSG00000277324, MYL11, ENSG00000235847, TMEM139, MAPDA, LCMT2, MPV17L2, DCP1B, ENSG00000230658, B3GALT9, ATN1, ENSG00000145979, RNF227, AL357033.3, ATP6V1E1, LOC100422013, AVL9, MAP2K2, ZNF589, LINC02901,
AGK-DT, EMB, SLC27A3, UBE3A, CERT1, SMIM26, NENF, ENSG00000252408, MPDU1-AS1, JMJD7-PLA2G4B, ETFBKMT, ENSG00000188185, AC044839.2, KATNA1, ENSG00000269243, MAB21L3, AVEN, SGCE, ARMC9, SZRD1, LOC100506911, CIP2A, ASTE1, TADA3, EEF1A1,
OSCP1, CHKA, ADRM1, BLOC1S5, ENSG00000268750, TNNT1, BCO2, RPL9, RPS25, MIR599, LOC124904642, ANKRD50, ENSG00000264772, RTRAF, NBEAL1, ENSG00000186369, GLDC, TRIM29, PAQR3, KREMEN2, AP003476.1, BRSK1, ENSG00000231082, PANK1-AS1, MSI2,
MIOX, IFRD1, LAMB3, TMEM131, ENSG00000256500, SPRYD7, ENSG00000213888, CSF3R, OAT, NDUFV1, LINC01954, LINC01305, TNNC2, MKKS, CAPN8, ENSG00000243440, AL355112.1, FEM1C, RDH12, PPAT, AC013733.1, PPP3CC, LINC00620, TBCB, CASS4,
SDR39U1, CFAP157, COA4, AC107072.1, LIMA1, LINC02454, TAF8, COA6-AS1, FAH, RPL17P18, LINC00869, TRPM6, NSUN6, EBF3, RSU1, KCNK13, BRK1, CDK12, FSD2, SCNN1G, ADPGK-AS1, ENSG00000270776, ENSG00000236527, RN7SKP123, BST2,
ABHD8, PABIR1, VTRNA1-2, THAP9, GPRIN1, ELP1, ENSG00000243027, DNAJC11, CTNND2, ANKRD17, ENSG00000250247, AL442067.1, SBDS, CYP26B1, SLC19A1, ACTN4, PTGER2, FPGT-TNNI3K, ENSG00000229204, KCNK17, PHOSPHO1, ENSG00000250244, EEF1AKMT2, CLUL1, TRIM36,
SLC25A48, AC007491.1, APIP, RRP1B, SPIN1, SANBR, AC079336.4, SGPL1, RGMB, TLCD5, AL117350.1, GALNT15, MAST4, ITGB8, GCHFR, MSX2, ENSG00000223884, MIR7155, ANKRD17-DT, MAP3K6, METTL17, VCPKMT, BLOC1S5-TXNDC5, TCF21, ENSG00000235084,
ENSG00000234569, DHRS9, SHISA4, ADGRA2, PARP15, PSORS1C1, ERICH6B, C17orf100, SCARA3, LINC02851, AC020922.4, GTPBP8, MIR22HG, ARIH1, HIPK2, TST, KCTD14, AL163953.1, HDHD5, KBTBD4, AC005828.5, YAP1-DT, ENSG00000279748, ANKRD22, RHEX,
SNORD43, CXCR1, INPPL1, DHDDS, PROX1, SCFD2, FSAF1, SNTB2, UBA1, TMEM167B, TNFRSF12A, TMEM60, MCRS1, CHRM4, HOMER1, RNF10, AC064836.3, LMBRD2, ENSG00000250522, EMC10, RNU6-619P, ADSS2, SUPT4H1, NACA, EPM2AIP1,
PRIM2, ENSG00000249423, RGS21, VCAN-AS1, ENSG00000279581, FAM25EP, ZNF416, H2AC11, SIRPB2, ZNF200, TCF23, ENSG00000255439, CEP57, LINC02518, GTF3C3, TAF1D, FEM1B, NUPR1, FRG1BP, AC130324.3, LNX1, HIST1H3B, AP001269.4, AHCYP4, AKAP8,
OAF, ENSG00000230777, LOC124900339, DPY19L2P1, BMX, HCG15, SLC45A3, TCEA1, ERC2, PHF23, FMC1, MAPK8IP1, TMEM198, AL009181.1, MRPL55, MICOS10, ZNF335, PLA2G2C, ENSG00000258982, ENSG00000280104, TMEM208, LINC02349, LINC01010, ADRB3, IFT70B,
MAIP1, USP36, NEURL1-AS1, MFF-DT, TMEM82, RNF213-AS1, LZTFL1, RANBP6, SYNE3-AS1, ENSG00000224366, PSD3, FADS3, MED8, FNDC3A, AL137798.1, CIAPIN1, PIGO, POLDIP2, AC109322.1, SRCAP, TSKU-AS1, OR7E111FP, LOC101928525, MUC4, CCDC126,
SNORD60, LINC02290, DNAJC10, KRTAP2-3, ENSG00000255507, HSD17B11, CIMAP1B, ERGIC2, ACTR10, PCID2, PSMF1, C1orf52, ZMYM3, ENSG00000273734, SC5D, RMDN1, MRPS7, ENSG00000272374, DIS3L, SPNS2, ENSG00000233268, RNF149, YARS1, DNAJC28, SNORA57,
RPS15AP29, USP1, MGAT5B, ENSG00000271526, LRRC8D, VGLL2, LGALS1, DNAJA1, FGF10, C1S, AFG1L, ENSG00000273049, LOC196469, M6PR, CFAP221, FBF1, KRTCAP2, RNU1-32P, AC009127.1, COMMD3-BMI1, ENSG00000226859, PDIK1L, ZNF780A, SUSD1, HLFP1,
ATAD2B, ENSG00000257823, ENSG00000231294, MIR4521, PRRC2C, TUBG2, NFIA-AS1, ENSG00000253669, PNPLA7, LMAN2L, VAT1, AL691515.1, GPX4, ENSG00000252284, AL355581.1, IL12RB2, EXD1, ENSG00000230310, CSNK2A1, ITSN1, COX20, MTIF3, AF127577.2, ARPC5L, CYTH3,
MAP3K4, CCDC57, HTT, AIFM3, SRM, PA2G4, AC024075.1, CHRNB1, COCH, ENSG00000226945, SCAT8, RBM22, HMGCS1, ZNF222, ZNF775-AS1, ENSG00000230119, ZFAND4, ZC3H11A, ENSG00000228065, ENSG00000103832, BOLA3, DEMA1, GTPBP2, CRY2, ENSG00000259562,
FRG1-DT, AC068205.2, P2RY14, TTC4, ESRP1, ENSG00000259238, AL050403.2, PHB1P17, LOC124903372, ENSG00000249302, ENSG00000223745, ZNF563, ADGRF4, SCAT1, BPIFB6, ENSG00000259784, SLC51B, FAM43A, C8orf89, MT-TP, ENSG00000253438, AL035701.1, CDKN3, LOC402229, EIF2A,
SMS, CLK3, ENSG00000281325, CFAP410, EP400, HOXC4, SMAD2, Z93241.1, RUVBL2, MESD, PBLD, AC010551.1, SIDT2, GAPLINC, CCDC184, ENSG00000262097, SLC2A1-DT, IMP4, HOXA10-AS, NFIX, PARK7, MCM8, AC097065.2, AC005332.4, MEGF9,
GALNT7-DT, ENSG00000223812, AC048383.1, TMEM78, FZD1, TM4SF4, SEC61G, MT-ND3, GSAP, EEF1B2, CCDC34, EIF2AK3, CEP43, RECQL, SIKE1, H2AC12, SLC35F3, COMT, LOC101927018, KATNAL2, LINC02642, MAN2C1, FBXW8, LINC00290, AC005256.1,
TPRN, CDC20, CEP112, ARHGAP18, CHIC1, SYCE3, SLX4, DTL, PHLDA1, ACSL6, ENSG00000235083, CDC42P1, TANK, ENSG00000260572, GPR83, LOC105372424, FBXO31, PADI1, ENSG00000181977, ENSG00000174840, PCAT19, SHROOM2, MICAL3, PROSER2-AS1, RBMS3-AS3,
MET, CSF2RB, NPPC, DPH5, ARHGAP4, CCDC28A, AK6, ENSG00000280132, SOX21-AS1, TGFBR2, HIPK1, EXT1, RANBP9, ENSG00000263682, LAS1L, LINC02205, RANGAP1, PMPCA, TRAPPC2B, AC003092.1, ENSG00000223669, ENSG00000270604, EPS15-AS1, TBCD, TP53BP1,
DDX60L, RAC1, WDR13, AC012615.2, NSFL1C, CDIPTOSP, EFHD1, HDIP1, CFAP68, GALK2, STAP2, AC100768.1, RPS20P29, MAZ, ERCC6L2, CER1, HNRNPA0, SLC47A1, CENPF, ENSG00000269516, KLHL20, NDUFA10, HLA-F, TMEM273, ENSG00000257364,
AC110011.1, RASSF4, UBL5, MLANA, SMARCD3, SULT4A1, UBE2Q1, DEPDC1, ENSG00000261319, PLRG1, DDX27, DGAT2, ACIN1, FFAR4, ESF1, ARK2N, RNF223, GOLGA1, DAPK3, AL355075.3, VAV3, UTP25, KIAA0408, CAB39L, C14orf119,
SH2D3C, NHLRC2, DEFB135, LRRC37A16P, SEPTIN1, RAMAC, OR7E28P, ENSG00000261485, UBIAD1, PYM1, TRGV1, TRBV27, PSKH2, RNF38, MSH5-SAPCD1, ELAVL2, ABLIM3, TNFRSF10A-DT, BCL7C, ENSG00000132204, CCT8, PRRX1, LINC02408, LYN, MND1,
NDRG2, HCG25, ENSG00000267662, UBN2, ENSG00000232065, AGO2, COPB2-DT, PWWP3A, EDC4, ASPNAT, RAB24, ZNF767P, ENSG00000275634, ENSG00000167774, STX5-DT, AC135048.3, LINC02363, UQCRB, ZNF444, FAM110C, HEATR5A, GDA, IGHV3-19, RAB31, TMEM181,
LOC101929609, SNX27, MELTF, AC008403.3, NUP43, ENSG00000257512, MINDY2-DT, NINJ2-AS1, CNN1, DENND2B, TRAF4, HLTF, TSPAN8, ZNF282, LINC01101, MAPKAPK5, ZNF343, TMEM102, SLC7A6, ENSG00000261220, FLOT1, ARL4D, SPCS1, DNASE2, SLC25A10,
HAPLN1, RANBP10, ENSG00000225880, STIP1, REXO1, ENSG00000251292, NAA35, VCP, RNU7-107P, RNU6-601P, ENSG00000270136, TPI1, PLXNB1, PTPRU, NDUFAF7, GABARAP, ALDH4A1, CHAC1, CABP1, KCNJ6, SLC36A1, PAX8, KYAT3, SIX1, NPHP3-AS1,
USP3, SHARPIN, ENSG00000259753, GLB1L2, TMEM135, DDC-AS1, GBP6, EVX1-AS, ERICH3, NKIRAS2, PIM2, ZNF475, ENSG00000272277, AP001267.4, FAM222B, ENSG00000280040, EZH1, FIZ1, SNORD17, FOCAD-AS1, PROX1-AS1, TUBGCP4, ENSG00000279886, LINC01547, IQCK-AS1,
CLGN, TBL1X, SSRP1, ST6GAL1, CCR4, ADARB1, INTS6-AS1, SUPT3H, ZDHHC6, AGK, RPS15AP23, SCAI, CCDC116, ZZEF1, ENSG00000260123, ENSG00000255198, TAL1, ME2, MGAT5, GRIP1, DHRS1, AC107909.1, ATP7B, ENSG00000235035, ZBTB20-AS3,
JARID2, RAB40B, SLC9B2, PITPNC1, ZNF672, SIRT6, TIRAP-AS1, RPP14, TRPM1, GTPBP6, POGLUT1, ATPSCKMT, STK17A, SVIP, PEAR1, AC026765.2, ENSG00000257052, SH3RF2, CRTC3, ZFAT, ENSG00000245694, APOLTP, LMTK2, TNK2, OSTN,
ENSG00000256514, KIF18A, AC141002.1, MGAT4EP, ENSG00000271361, FAM3B, PSMB9, ZNF281, ENSG00000249650, TLN2, LOC115308161, C1orf226, SNUPN, ENSG00000170919, NADK2, NCK1, CHN2, ONECUT2, DCAF1, PSMD14, ANKRD16, GSC, ZNF688, ENSG00000225746, RNU6-8,
ENSG00000250562, ARHGEF16, CEP295, MRPL1, LNCATV, KLF2-DT, MTERF4, PLAAT5, CEACAM7, TMC5-AS1, AC092994.1, LOC124900419, SNORD1A, AC110921.1, CASP7, ENSG00000229931, DNAAF4-CCPG1, SNAPC2, MSX1, VSNL1, BCAS3, HAP1, DRAM1, MS4A2, ENSG00000218725,
TBL1XR1, INHA, METTL9, AC016831.1, ATP5F1E, CARS1, NFE2L1-DT, DNAAF19, CCDC102B, POC5, ENSG00000283064, CHRNA5, PRKCQ, GAA, LINGO4, TRIM6, USF1, ENSG00000255200, GLMN, ENSG00000249189, KRT23, AC062004.1, SHISA5, HIRA, COX6B1,
AC092813.1, ENSG00000257408, ZNF85, TIMM21, SUDS3, ENSG00000281010, PHF1, PTPRQ, ENSG00000258529, MPND, ENSG00000250306, RPS6KA2, GAS2L1, ZNF638, ZFP91P1, CISD2, ENSG00000228169, CERS4, AC040914.1, MAP3K8, PIK3C2G, SPTBN4, ZNF747-DT, CHCT1, RNU1-19P,
FLII, PKP3, ST8SIA5-DT, EIF1, ENSG00000270729, MT-RNR1, AC008572.1, OTP, HERC6, C6orf62, FAM227B, CNBP, INSYN2B, U7, CCT4, STRIP1, AC011468.5, TINF2, SMG5, USP34, RPS6KC1, OTOA, CCNG2, AC084871.1, ZNF34,
NAGS, AL450468.2, MTRES1, BNIP1, CDC73, EHD4-AS1, ENSG00000264630, PDE8A, KIF14, LINC02111, DNAAF3, CFAP91, LERFS, AC022182.1, RPL21P127, ENSG00000279791, LINC01235, GEMIN8, TNS2, CKB, CEP72, CDK1, ENSG00000232412, TCF4, HCFC1,
GEMIN2, MIA2, CHERP, COA1, TSC22D2, AC012317.1, CARMIL3, GCFC2, AC003986.2, ITCH, ENSG00000230256, MRRF, AC007881.2, SLC29A1, ZNF584, MAGED1, WDR83OS, CDK7, PABPC4, TBX21, CA11, NRSN2-AS1, SPRYD4, BABAM1, PIKFYVE,
ENSG00000264187, FLG, RMDN3, KIF15, MID1IP1, ENSG00000223595, DEF6, ABHD17B, USP38-DT, SLC22A23, SPART, KCTD8, SAP18, ENSG00000240652, TRIM9, ENSG00000229715, LOC124900425, RHOBTB1, HYOU1, RFX2, RGS12, ENSG00000281808, ARHGEF9, KIAA2012, UPP1,
ENSG00000234832, ENSG00000256134, LOC105371956, SNORC, RNF220, IMPACT, NRK, NUCKS1, RNU6-743P, ENSG00000206228, THAP6, RTKN, CIRBP, PRECSIT, CLNS1A, AC005479.2, RNF224, LRBA-AS1, ENSG00000215296, MRPL2, LOC101927879, AL121890.3, RN7SKP122, MAP3K5, SLC38A1,
ENSG00000283663, SCTR-AS1, EXOSC4, MCPH1-DT, ERBB2, SLC37A2, FASTKD4, ING1, HNRNPF, POLR3C, LRFN4, NUP50, SHANK2, LOC388282, HNRNPDP2, RN7SL471P, CCDC38, RPS17, APEH, ABCG4, GHRHR, LINC01409, LIN28B, ANKRD1, CEBPA,
INPP1, CHRM5, INTS12, MIR210HG, ENSG00000231643, NDOR1, LOC102723831, PLEKHJ1, FAM219A, ENSG00000261884, ENSG00000248101, RIN1, RBBP4, JDP2, LOC101926907, MDM4, ENSG00000271349, CEP250, NRXN3, GIPC2, PEX6, BAG2, MS4A3, ENSG00000260274, USP25,
MTND4P10, ENSG00000231841, BEST1, FKBP15, STT3A, TBX4, HLA-DMA, MSRA, ENSG00000253125, PPM1B, LOC105369147, NUBP2, ARHGAP45, EFCAB14, TTC3, TMTC2, C20orf204, SPSB3, TMEM64, DDN, IFNNP, DYNC2H1, MAP2K6, RPTOR, KHDRBS1,
ZNF57, KSR1, CLDN4, EIF3E, ENSG00000223117, SAMSN1, MRPS16, EFCAB11, ENSG00000229754, TPGS2, ZNF562, SLX9, TES, STX5, SEC14L1, FRMPD1, LY6K, EREG, ENSG00000259066, WEE2-AS1, ZBTB34, TNFSF9, RUSC1, LINC00523, BPI,
DUS3L, AC073842.2, CBFA2T2, SLC60A2, RPS26, LRP8, ANXA11, SERPINH1, NKAPD1, ATP6V0D1, ZNF746, GAS7, IER3, ZNF670, ENSG00000236405, ACSL6-AS1, YIPF7, ENSG00000226652, NUP58, RNPEP, ALDOA, MIR193BHG, U2SURP, RAB27A, MAT2B,
CRTC3-AS1, TMA16, SAMHD1, AAAS, PANK1, GRIK4, CLEC4A, ENSG00000279879, LINC01812, ALG13, AC005632.3, PSCA, HAS2, INTS9, FXR1, RPGRIP1, HYCC1, CLOCK, CNTD1, ENSG00000255819, RMC1, PPIF, DNAAF10, SMARCC2, ENSG00000230240,
OGFOD3, CBX3, ENTPD7, ZNF566-AS1, MMRN2, AC025442.1, TINAGL1, INSR, EN1, FTLP9, DARS1-AS1, KIFC2, CSNK1G3, LOC124901165, AC016257.1, KITLG, HEBP2, ATP6V1E2, SCML1, CASP9, NIN, FERMT3, SBNO1, AL163051.2, ETFB,
KIAA0753, NAGLU, BLMH, CPLX2, CLDN2, CFAP119, ENSG00000249055, SPATA2, ZNF141, AC108751.4, TMEM91, TRBJ1-2, TMPPE, VIRMA, PPIP5K2, MIS12, LINC02461, NOP56, ERCC6L2-AS1, TRAPPC8, ABCG2, NUF2, MAVS, ZBTB20-AS1, MZT2B,
RANBP3-DT, SERTAD3, PTPN23, AL161729.1, CGN, PPP6R3, RCOR3, TMEM231, MDFIC, SLC17A2, ENSG00000228782, CACYBP, CYP39A1, SCAANT1, ATP5MK, DNAAF5, ENSG00000273621, TK2, ARHGAP9, C1orf21, TMEM63B, HNRNPU, C1orf174, SURF6, ENSG00000273998,
ZNF689, ENSG00000280138, UVRAG, AL157832.2, AC004551.1, KIF24, ASAH2B, ENSG00000255790, WEE2, DOCK5, MIR23A, PSIP1, ENSG00000280151, MIDN, B9D2, AMFR, SAMD4A, CFAP70, LONP1, SNCG, MIR3181, MIR875, MAOA, TMEM182, PCGF5,
ENSG00000111671, IGF2R, PART1, AGBL3, RNVU1-21, U2SURP-AS1, SPCS3, PTGS2, ENSG00000261215, PLCD4, SRSF9, ZFAND6, KLHL10, AC005280.1, STRADA, STX6, ACER3, SNORD26, CSGALNACT1, AL359710.1, AC009432.1, TNRC6A, AIRIM, CCDC97, MORF4L1,
SNHG25, ARMC10, NAALADL2, DAAM1, GK5, ENSG00000270761, IDH3G, UPF3A, RAB13, TMEM219, CDK14, LRRC46, ENSG00000269054, LOC100507562, SH3KBP1, CRPPA-AS1, MOBP, NDUFV2, AC020703.1, RPS6, SALL4, NSD3, ENSG00000272562, LINC01322, HOXA13,
ZNF865, RRAS, KCNQ1-AS1, PSMG3P2, MRGPRX2, BORCS8, LRIG3-DT, TMEM134, CDC40, NAV3, C4orf17, OS9, ENSG00000267144, TMC7, ENSG00000223473, C16orf95, ENSG00000149557, FKRP, ATP2B4, TRMT2A, TTI1, CD81, PIK3R4, DNAJC27-AS1, LOXL4,
JMJD8, TESK2, BMP4, MIR3123, AL359921.2, FAM228B, PXN-AS1, SKP2, ENSG00000229473, KIAA1671, BRIP1, HILPDA, ACYP2, TMEM245, NCOA6, ENSG00000255530, LINC00921, AC091820.2, NEFHP2, MUC3A, ATP1B1, RLIG1, KPNA6, AC107463.1, PLEK,
GSTO1, AASS, ERVW-1, CITED4, FXYD6-FXYD2, ATG4A, IFIT1, NPIPB2, ENSG00000252211, WDR5, MACF1, THRB, RNA5SP256, SRSF1, PTPRG, ATP2A3, POLG-DT, AC128709.1, SMAGP, ARPIN-AP3S2, PRXL2B, IDI1, HSPA4, MTF2, PI4K2A,
NOS3, MAML3, DDX18, LOC101928389, ZNF559, ZNF843, UACA, SELENOOLP, GALNT8, ACTL6A, MRPL36, BAALC, GALNT2, STIM2-AS1, NUDC, AQP7, C7orf25, AC020656.2, CPSF7, DCP1A, TIGD1, ENSG00000264920, ENSG00000168852, SAMD9, ENSG00000239719,
SOBP, ATG7, RPL30P6, TOB1, PIN1-DT, GALP, NPM3, TTC21A, MPHOSPH10, ENSG00000279808, AMACR, NSMAF, DMGDH, FBXO6, PRSS56, ANKS6, AK9, RPS17P2, PKHD1L1, CDCA5, MTATP6P14, ALLC, GLRX, ENSG00000259380, ENSG00000279040,
HSPA8P15, FAM86JP, STAM-DT, ARAP1, NUMBL, AC092944.1, AC004233.3, TRAFD1, ENSG00000253676, CAMK1G, SLC2A13, EXOSC5, CTCF, MAGOH-DT, SUFU, PKN1, PCLAF, SYDE2, LINC00898, PLPP6, LOC100421173, TRAF6, PRNCR1, RBM45, CRYGS,
TGM6, SNX3, COPS7B, CHD8, HERC2P2, NLGN2, GDF15, ENSG00000258666, DHFR2, CDIP1, INTS6L, CEACAM21, RPL17P17, GPD1, DNMT3A, ENSG00000236604, ENSG00000266202, UBE2F-SCLY, C2CD3, UBE2R2, LOC105370532, AL121790.2, COMMD5, RBMS3-AS2, ENSG00000256632,
ENSG00000227634, TRDMT1, BAIAP2L1, RBL1, ENSG00000273046, SKAP1, PCSK5, RSF1, EPM2A, TADA2B, AC009107.1, CD200R1L, AC093702.1, C9orf72, OSBP, ARHGAP32, TARDBP, GID4, LEO1, KDM1B, GNAO1-DT, ENSG00000240761, ENSG00000258691, SAT2, ENSG00000267146,
UGT1A6, DNMBP, SMC3, ATP5MG, RIPOR2, SPRTN, SMARCA5, MLKL, CHD1L, TRBV13, PPP4R1, MIR3926-2, PFKFB1, SNRPD2, AL080276.2, MTCO3P12, ENSG00000257954, PIK3CD-AS1, PDZD2, BCDIN3D-AS1, HCP5, ATG2A, LRBA, PIK3CD, ENSG00000228265,
TULP2, BCKDK, ENSG00000269961, TMC8, MIR1227, APTX, RNU6-363P, ENSG00000233683, SNORD22, AC008063.2, PIH1D1, LIMS1, DCSTAMP, ENSG00000258590, SCUBE1, FAAH, CDC25B, KLHL24, NSUN3, LOC105371574, HSBP1, TMEM141, AL359711.2, ENSG00000254842, ENTPD1,
GNPNAT1, PLA2G4D, GSTO2, LAMTOR5, STX18-AS1, HPS1, LARP7, BCKDHA, PRAG1, ENSG00000245059, DDX39B, FANCB, FLNB, BUB1B, AC084018.1, TMEM222, BDKRB2, CCNB3, AC024909.1, KRABD3, TAF15, ATG13, QTRT1, OAZ3, TTC7B-AS1,
HNRNPH1, GVQW3, AKT1S1, ZNF555, MIR4727, BRINP3, USP34-DT, ACAA1, RNASE6, FEZ2, DOCK8, AMMECR1, FCRLB, PDCL3, SLC25A4, AL137027.1, PPARGC1B, LINC02328, ZNF833P, SSBP4, EDDM13, ENTPD3-AS1, SLC16A13, ENSG00000254054, RRAGD,
MIR4278, KPNB1, PLAU, MTCYBP13, TK1, KLHL29, SRSF8, SBDSP1, RGS14, ENSG00000261863, RDH13, SND1, RPLP0P2, SNTB1, FBXO48, ENSG00000237729, SYS1, ROBO1, PLEKHS1, TICRR, ARGFX, NPTX1, ODAD3, ST3GAL1, USP11,
UCHL5, ENHO, LRPPRC, ENTPD6, AC128687.2, RNA5SP338, MCUR1-AS1, KDELR1, ENSG00000237329, MYH14, HMGB1P50, CCDC14, AGO1, TCEAL1, AC024267.5, PELP1, SMOX, MRPS22, CD44-DT, CHPF2, TMEM147-AS1, MNAT1, ELOC, ENSG00000268889, MUL1,
UQCRQ, TRMT10C, CRYBG1, C1QL4, NCOR2, IVNS1ABP, CEP192, BET1, IFT81, AL021878.2, KIDINS220, POLR3H, XPNPEP3, AP1AR, FBXO16, RTCB, SLC25A42, ITPRID2, DCAF16, ZNF692-DT, GTF2F2, TFB1M, LGALS8, STN1, ZNF616,
FPR1, ATP13A4, RND2, YPEL2, SLC19A2, VSIG10, PLA2G4C, ENSG00000279684, CROCCP2, OTUD6B-AS1, MIR3678, ARHGEF12, TRIM14, MIATNB, TIAL1, ABCB9, MN1, FAM81A, RNU7-1, TRIM52, TRA2B, GSN, AC010406.1, NTN1, ENSG00000267375,
SYN1, PEX26, CEP63, ATP10B, RACK1, CT75, TCHP, SKI, TMEM184A, KMT2B, ENSG00000255145, NDE1, RACGAP1, ENSG00000203761, APLF, ADA2, ENSG00000253320, ZNF324, TTC9C, MMP11, ENSG00000275834, CIAO2A, GBX2, PRKG2-AS1, CPLANE2,
AC005920.1, AC008115.3, SLFN12L, FZD10-AS1, AGAP3, SPRED2, PRDX6, HLA-DPA1, FREM2, BRD7, TRDD3, FASTKD5, SLC51A, NQO1-DT, MCM5, LOC100130612, H2AC14, C19orf81, ENSG00000230731, DNAJC2, TYW2, CLMP, RSRP1, ENSG00000203804, FAM193B,
PLPPR4, CD300LG, CCND3, METTL8, AC078802.1, OGFOD2, ZSCAN16, ENSG00000232334, RARB, SRSF2, RASSF8-AS1, MORC3, NUP35, MIA, THNSL1, RPS6P8, BAHCC1, HM13-AS1, LINC03034, MAN1C1, LOC124904613, CASC16, AC009654.1, ZNF585A, ENSG00000280211,
ENSG00000229539, TMF1, RPS15AP1, NAXE, ENSG00000273472, MIR3529, ENSG00000253655, ZNF211, UBE2G1, PHF6, SPATA20, DAP-DT, ARHGEF26, EVX1, PRPF18, SRGAP1, PDCD5, STAMBPL1, UGT8, H2AJ, ENSG00000260404, MTCL1, TIMM9, PDZPH1P, PLPP5,
ENSG00000253395, CAAP1, IK, ZMAT3, AL445074.1, MATN2, DGKD, SCG3, ERP44, AP000769.2, EPN2, ALG9, GPR160, ACAP1, DIP2A, NOCT, MOAP1, PRPF8, GRAMD4, BEND6, KDM2A, CENPL, OR13C3, SNORA7A, RPL21P18,
DPF3, ZNF680, AC104823.1, AC013451.2, ACSL3, CIROZ, HAND2, CFAP46, ERBB4, E2F7, SNAPC3, C8orf34, DRAM2, SLC35B1, AL109837.2, PALD1, RHBDF1, SMIM35, SPRED1, LOC107986277, LINC01944, ENSG00000244313, STAT2, RNU6-11P, CCDC150,
CTDSP2, HSPA6, SUGT1P4-STRA6LP-CCDC180, OR10AA1P, CYCS, SH3BGRL, RBIS, MT1F, ISL1-DT, PPP1R12A, KCNMB3, SEZ6L, CTSC, AC018450.1, GGH, PIBF1, ENSG00000275906, IPO9, YKT6, ZNF266, CDK5RAP3, NDUFAF1, RAB10, SNAI2, WRAP53,
FLT3LG, MACC1, ZFHX3, AC009093.4, CDV3, SSNA1, RPL5P16, FHDC1, MRPL58

Factor: TCF7L2 (transcription factor 7 like 2)
